Disease: Chopra-Amiel-Gordon syndrome
Species: Homo sapiens
Database: GenCC gene-disease validity submissions
Identifier: MONDO:0859186

Genes (1):
- ANKRD17 (ankyrin repeat domain 17): strong (autosomal dominant, Labcorp Genetics (formerly Invitae)) PMID:25363768 PMID:28135719; strong (autosomal dominant, G2P) PMID:33909992; strong (autosomal dominant, PanelApp Australia) PMID:33909992; supportive (autosomal dominant, Orphanet) PMID:33909992
